Organism: Drosophila melanogaster
Source: Gene Ontology annotations
Aspect: biological process
Evidence codes: IBA biological aspect of ancestor; IEA electronic annotation; IMP mutant phenotype; ISS sequence or structural similarity

Genes annotated directly (18):
- Abcd1 (ATP binding cassette subfamily D member 1): involved in, IBA
- Abcd3 (ATP binding cassette subfamily D member 3): involved in, IBA
- CG11737 (uncharacterized protein): involved in, ISS
- CG31259 (uncharacterized protein): involved in, ISS
- CG31454 (uncharacterized protein): involved in, ISS
- Pex1 (Peroxin 1): involved in, IMP PMID:21669930; IEA; ISS PMID:22758915
- Pex10 (Peroxin 10): involved in, IEA; ISS PMID:22758915
- Pex11ab (Peroxin 11a/b): involved in, IMP PMID:21669930; ISS PMID:22758915
- Pex12 (Peroxin 12): involved in, IMP PMID:21669930; IBA; IEA; ISS PMID:22758915
- Pex13 (Peroxin 13): involved in, IMP PMID:21669930
- Pex16 (Peroxin 16): involved in, IMP PMID:21669930; IMP PMID:21826223; IBA; ISS PMID:22758915
- Pex19 (Peroxin 19): involved in, IMP PMID:21669930; ISS PMID:22758915
- Pex2 (Peroxin 2): involved in, IMP PMID:21669930; IEA; ISS PMID:22758915
- Pex23 (Peroxin 23): involved in, IMP PMID:21669930
- Pex3 (Peroxin 3): involved in, IMP PMID:21669930; IMP PMID:21826223; IEA; ISS PMID:22758915
- Pex5 (Peroxin 5): involved in, IMP PMID:21669930
- Pex6 (Peroxin 6): involved in, IMP PMID:21669930; ISS PMID:22758915
- Pex7 (Peroxin 7): involved in, ISS PMID:22758915

Further genes annotated to more specific terms (7):
Pex14 Drp1 CG33474 Pex11c Opa1 Fis1 Tango11

GO term: peroxisome organization
A process that is carried out at the cellular level which results in the assembly, arrangement of constituent parts, or disassembly of a peroxisome. A peroxisome is a small, membrane-bounded organelle that uses dioxygen (O2) to oxidize organic molecules.
Identifier: GO:0007031
Synonyms: peroxisome organisation
Parent terms: is a organelle organization
Child terms with annotated genes: peroxisome fission (7); protein localization to peroxisome (12)
